MDAMB453
Homo sapiens, Harmonizome dataset CCLE Cell Line Gene Mutation Profiles

Set type: cell line
Association: gene-cell line associations by mutation of gene in cell line
Measurement: gene mutation by hybrid capture sequencing

Genes (134):
TTL POU5F1 TET1 PHF3 ITGAV NCAM1 ESR2 CHD1 HAPLN1 ILK FBXO43 ASTN1 PPP1R3A DSTYK MAST2 PIK3CD CDH1 HIF1A THRAP3 MAP3K14 DCLK2 LCK DGKB UNC13C CCNA1
HDAC6 CDK11B MGA PDE4DIP CAD CHD8 KAT6B ADGRG4 ACACB RAD50 FCRL4 TTN TNK2 PKDCC FLI1 SIK3 STK4 ITGB4 LRP1B TPR ADAM29 CIITA NUP98 TTBK1 GUCY2C
NR3C1 DPYD RPS6KA1 MKNK1 FBN2 EP300 AAK1 TLN1 CNTN6 MTCL1 RGS22 EPHB1 PAX3 ATM SUZ12 EPHA5 AKAP9 CREB1 MAP3K1 MLLT6 NEXMIF RECQL4 ASPH STK36 TP63
PIK3CA PKHD1 ADAM28 PAK1 ULK1 ANAPC5 MYH11 PIK3C2G MSMB ALPK2 BRD4 MECOM VEGFC MAF CACNB2 FANCE ITPR2 NAV3 TRIM36 PTEN NPM1 KDM6A ETV1 CDC42BPB TWF1
KMT2C FLT1 COPS5 MIEN1 ADGRB1 UHMK1 CDH2 THBS3 GRIA3 RHPN2 FANCB VPS13B AKAP12 MMP20 COL14A1 STK31 ADK TP53BP1 COQ8A FCGR2B TSSK2 CTBP2 RBM15 ADAM18 NR1H2
PIK3CG LAMA1 PRKG1 NYNRIN ERBB2 AR HNF1A MYLK4 TLR3
